HP_DIMINISHED_HEALTH_RELATED_QUALITY_OF_LIFE
Homo sapiens, MSigDB 2026.2.Hs, Human Phenotype Ontology

Diminished health-related quality of life. A reduction in an individual's subjective assessment of his or her sense of well-being and ability to perform social roles. [PMID:18638419, PMID:19282701]

Exact source: HP:0033665

Members (11):
- CYP4F22 (cytochrome P450 family 4 subfamily F member 22)
- ALOX12B (arachidonate 12-lipoxygenase, 12R type)
- NIPAL4 (NIPA like domain containing 4)
- ABCA12 (ATP binding cassette subfamily A member 12)
- HGD (homogentisate 1,2-dioxygenase)
- ASPRV1 (aspartic peptidase retroviral like 1)
- SDR9C7 (short chain dehydrogenase/reductase family 9C member 7)
- TGM1 (transglutaminase 1)
- SULT2B1 (sulfotransferase family 2B member 1)
- LIPN (lipase family member N)
- ALOXE3 (arachidonate epidermal lipoxygenase 3)
